GO term: Y-form DNA binding
Species: Candidozyma auris
Database: Gene Ontology annotations
Description: Binding to a DNA segment shaped like a Y. This shape occurs when DNA contains a region of paired double-stranded DNA on one end and a region of unpaired DNA strands on the opposite end.
Identifier: GO:0000403
Synonyms: splayed Y-form DNA binding
Parent terms: is a DNA secondary structure binding
Aspect: molecular function
Evidence codes: IEA electronic annotation

Genes annotated directly (2):
- B9J08_002929: enables, IEA
- B9J08_003488: enables, IEA
